Organism: Homo sapiens
Source: Enrichr library Rummagene transcription factors
Set type: gene sets mined from supplementary tables of open-access papers
Resource: https://rummagene.com/

Genes (23):
- APBB1IP (amyloid beta precursor protein binding family B member 1 interacting protein)
- ARHGAP25 (Rho GTPase activating protein 25)
- BATF (basic leucine zipper ATF-like transcription factor)
- CD40LG (CD40 ligand)
- CST7 (cystatin F)
- CTLA4 (cytotoxic T-lymphocyte associated protein 4)
- DTX3L (deltex E3 ubiquitin ligase 3L)
- ETV6 (ETS variant transcription factor 6)
- GIMAP5 (GTPase, IMAP family member 5)
- ICAM1 (intercellular adhesion molecule 1)
- IL9 (interleukin 9)
- IRF8 (interferon regulatory factor 8)
- IRF9 (interferon regulatory factor 9)
- LAG3 (lymphocyte activating 3)
- LMNA (lamin A/C)
- MAFF (MAF bZIP transcription factor F)
- MX1 (MX dynamin like GTPase 1)
- MX2 (MX dynamin like GTPase 2)
- OSM (oncostatin M)
- RGS1 (regulator of G protein signaling 1)
- SBNO2 (strawberry notch homolog 2)
- SOCS3 (suppressor of cytokine signaling 3)
- TNF (tumor necrosis factor)

Gene list: PMC4924651-oncotarget-07-13416-s009.xlsx-Stat3-Maf-Batf-Irf4-Genes Predicted To Be Bound By STAT3 STAT3
Study: PMC4924651
